# fertility disorders

Organism: Homo sapiens
Source: DisGeNET, all sources
Class: Disease or Syndrome

Score below 0.1, mostly text-mined (18):
- IL10 (interleukin 10)
- AMH (anti-Mullerian hormone)
- AMHR2 (anti-Mullerian hormone receptor type 2)
- CSF2 (colony stimulating factor 2)
- EFNA5 (ephrin A5)
- IFNG (interferon gamma)
- IGF1 (insulin like growth factor 1)
- IL1A (interleukin 1 alpha)
- IL1B (interleukin 1 beta)
- IL4 (interleukin 4)
- IL6 (interleukin 6)
- CXCL8 (C-X-C motif chemokine ligand 8)
- LEP (leptin)
- TLR2 (toll like receptor 2)
- TLR4 (toll like receptor 4)
- CRISP2 (cysteine rich secretory protein 2)
- TWIST1 (twist family bHLH transcription factor 1)
- PLCB1 (phospholipase C beta 1)

UMLS: C1533568
